Organism: Homo sapiens
Source: Enrichr library CellMarker Augmented 2021
Set type: marker genes of a cell type
Resource: http://biocc.hrbmu.edu.cn/CellMarker/

Genes (96):
CSF2RB, F13A1, MYCT1, FOLR2, HBB, EMCN, CLEC1A, ELMO1, CLEC10A, LAPTM5, MYH11, PCDH12, TIE1, FGL2, RNASE1, CCL14, HLA-DPB1, GJA4, VWF, LST1, SIGLEC1, PLEK, CD163, PTPRC, LAIR1,
VSIG4, NCKAP1L, FCGR3A, ARHGEF15, GMFG, GGT5, ZNF366, GAB3, CALCRL, LILRB2, SCARF1, C3AR1, FGD5, SELP, GIMAP1, ICAM2, RASGRP3, ACVRL1, NOTCH4, GIMAP4, GIMAP5, MS4A6A, TFEC, PLVAP, PARVG,
CD34, SPI1, CSF1R, CDH5, LYVE1, CPA3, CD84, SLA, TAL1, AIF1, MPEG1, STAB1, GIMAP7, FCER1G, LILRB5, HLA-DRA, WDFY4, MMRN1, HCLS1, ESAM, C1QC, CD93, HLA-DPA1, IRAK3, C1QA,
ABI3, TNFRSF1B, TYROBP, SHE, LCP2, MS4A7, MRC1, GIMAP6, GBP4, GIMAP8, FGR, ERG, ADCY4, APOL3, PECAM1, CLEC14A, CFLAR, MS4A4A, RNASE6, FLI1, C1QB

Gene set: Endothelial cell:Lymph Node
